Organism: Homo sapiens
Source: miEAA, miRTarBase mature

microRNAs (37):
hsa-miR-124-3p, hsa-miR-1252-5p, hsa-miR-130a-3p, hsa-miR-130b-3p, hsa-miR-142-3p, hsa-miR-203a-3p, hsa-miR-2467-3p, hsa-miR-301a-3p, hsa-miR-301b-3p, hsa-miR-3154, hsa-miR-3157-5p, hsa-miR-3179, hsa-miR-335-5p, hsa-miR-365a-3p, hsa-miR-3666, hsa-miR-4295, hsa-miR-4422, hsa-miR-4510, hsa-miR-454-3p, hsa-miR-4671-3p, hsa-miR-4691-3p, hsa-miR-505-3p, hsa-miR-5197-3p, hsa-miR-5680, hsa-miR-6073,
hsa-miR-6077, hsa-miR-6127, hsa-miR-6129, hsa-miR-6130, hsa-miR-6133, hsa-miR-6507-5p, hsa-miR-6760-5p, hsa-miR-6770-5p, hsa-miR-6835-3p, hsa-miR-6873-5p, hsa-miR-6878-5p, hsa-miR-7852-3p

microRNA set: OSBP
